Organism: Homo sapiens
Source: Enrichr library Enrichr Users Contributed Lists 2020
Set type: gene lists contributed by users
Resource: https://maayanlab.cloud/Enrichr

Genes (901):
RNF130, MAP3K11, FH, TMEM143, NDUFAF3, HTRA2, ANKRD24, TCTA, POLR2L, TIMM8B, NSDHL, UROS, DHRS4L1, TEX264, TIMM13, HPD, LCAT, ACYP2, COMMD1, PCTP, FTCD, DNAJA3, PINK1, CRB3, TACO1,
TECR, MRPS12, ACBD4, PXMP2, WDR81, ACSM2A, CHCHD2P9, AHSG, AP1M1, PRDX6, IFRD2, ALKBH7, CIAO1, BTD, ENHO, SLC25A1, ADHFE1, AHCY, SLC10A1, FAM167B, CISD3, ACAD11, JMJD4, AKR7L, AAMP,
ATAD3B, TNIP1, GLO1, AK3, SULT1A3, MRPL55, ANAPC11, ARMC5, GPT, SAMM50, FXYD1, RBKS, SULT1A4, TMEM219, MRPS18C, MAP2K1, UXT, TIMM17B, MRPL14, MRPL37, ENTPD8, SORD, ABCB6, NPRL2, PDXDC2P,
EPHX2, RNF167, MRPL49, TXNL4A, UQCRC1, ANAPC16, MAMDC4, ISOC2, DLD, RPA3, VKORC1, TTC36, TMEM176B, BBOX1, MRPL40, SLC25A26, PEPD, MRPS18B, PLA2G12B, MRPL21, CCT7, TMEM14C, SYMPK, REEP6, SPPL2A,
UGT2B28, PSME1, MGAT1, AP2S1, HMGCL, FITM1, POLR2C, CADM4, MRPL44, AKT1S1, UGT2B10, GPRC5C, LMF1, PGRMC1, COX7C, JTB, GRINA, R3HCC1, VRK3, CYP4F3, IFI27L2, NME6, MOSPD3, UBE2G2, NQO2,
CHCHD10, LLGL2, UQCR11, RAB40AL, OXA1L, NDUFA13, PDHB, MGST1, KLHDC3, HPN, LYNX1-SLURP2, ANO1, TXNRD2, CHID1, NDUFB4, CYP2C18, SPRYD4, TMEM86B, CHCHD5, SLC6A13, AKR7A3, LIME1, UGT2B15, NPC1L1, CES1,
ECH1, GC, NDUFB9, POLR2F, CLPP, C1QBP, ERAL1, SLC25A13, MRPS18A, ABCD4, RAF1, COMT, AMACR, ACAT2, PACSIN3, DDX49, SUCLG1, MOCOS, ALDH7A1, PMVK, STOML2, MAOA, SFXN2, ACOT8, SLC17A2,
SDHD, THAP7, ASB13, CES1P1, PGLYRP2, ERI3, BCL2L13, PCCB, TMEM14DP, MRPL12, SURF1, HLX, TM7SF2, RGS16, OGDHL, CYC1, SHMT1, ALDOB, CCM2, QPCTL, NDUFB2, MCCC2, MRPL38, AKR7A2, UBXN6,
TMEM63B, GCAT, HACL2, UROD, FGF14, ACSM5, CTSF, ANXA9, SULT1A2, NFS1, SLC27A5, DGAT1, CRAT, PSMA2, STK16, FBXW5, MRPL36, SLC22A9, ACO1, RPS6KB2, FAM185A, CRYL1, DEXI, NDUFA1, MACROD1,
COPZ2, GDI2, RNF208, TF, RAB40B, MRPS26, SLC16A10, BOLA2, BOLA2B, MLF2, KIAA2013, OAZ1, ACOT1, TRAP1, MMADHC, DLG2, NDUFA9, ASGR1, RPUSD3, LRRC47, MAGIX, SPTBN2, IMP4, LRPAP1, COXFA4,
PHGDH, UQCR10, SLC25A28, EPN1, PEMT, TXN2, CYB5A, HDDC3, DGCR6, ADH1C, ATAD3C, USE1, EBP, UQCRQ, CRLS1, ACAT1, MTCH2, PRPS1, MRPL24, LYNX1, FLAD1, OXSM, PDSS2, THOP1, SLC38A10,
PIR, NEU4, ZDHHC16, ZNF511, CPB2, GTF2H4, BDH1, PDK2, CHCHD2, ELP2, OVGP1, HIBADH, NARS2, RNF5, NUDT5, AIFM1, HAO1, PHYH, PCMT1, NGEF, SPG7, APOA2, IVD, PPP1R3G, SERPINA6,
MRPS2, ALDH9A1, PGAP2, IDH2, GET4, SDHC, SIGMAR1, DCAF11, ARG1, PHB2, HPS6, SOD1, AP3S2, ST7, SLC25A10, NDUFB11, NDUFC2-KCTD14, NUDT16L1, MRPL53, CYB5R1, ETFDH, MRPL34, MRPS22, HSD11B1, SEC16B,
ADH1A, AVPI1, TARBP2, SELENBP1, CYP27A1, LYRM1, EEFSEC, TTR, INPP5A, PPP1R1A, NAGLU, QDPR, NDUFB7, MTERF1, MCEE, OXNAD1, UBL4A, COPS6, ZFYVE19, KNG1, ZNF768, DNAJC30, GHITM, QPRT, PCOLCE2,
ECHS1, RFNG, COQ9, RND2, AIG1, ACOT2, POP4, IFI27L1, NRBP1, AGT, DERA, SIRT2, DHRSX, COPE, SERPINA7, ABHD1, RBP4, MRPL54, WBP1, SHMT2, NDUFS4, MRPS34, LONP1, NDUFA7, TIMM50,
ACSM3, FOXA2, AKR1C1, CDK9, WNT11, ACAA2, CCL15, HSF1, LMF2, MOCS3, SRD5A1, CNDP2, SERF2, YDJC, AKT2, ESRRA, SLC16A13, FTL, TMEM120A, GOT2, ERP29, PGAP3, TMEM175, KHK, AZGP1,
BCKDHA, SLBP, NENF, TBCE, PTMS, ECSIT, ECE2, COX7A2, SFXN5, NIT2, NDUFS3, TFF3, RAMP1, UGT2B4, HSD17B14, MMAB, RER1, SEPHS1, ENDOG, POLDIP2, IGFALS, EIF5AL1, MDH1, IL17RC, PARS2,
SGTA, HMGCS2, DAP3, NIPSNAP1, GALE, CNPY2, F2, AGXT, COX6A1, CAMK1, COX5A, SDHA, FAH, CYP2J2, IL13RA2, MRPS15, ECHDC2, MGMT, TSFM, PCBD1, POLR2J2, AUP1, BCHE, AQP11, F10,
ECHDC3, ADRM1, AMBP, CDH23, UQCRFS1P1, ADH1B, VTN, RING1, NDUFA11, OLFM2, CRADD, JMJD8, PPP1R16A, RORC, DNAJC4, CNDP1, ST3GAL3, ALAS1, TMUB1, PAIP2B, PEX5, TLN2, SLC33A2, MASP2, HADHB,
CBS, RNF114, DNPEP, GRPEL1, PCYT2, CLU, ACOT4, FAM3A, TUFM, MRPS28, DGCR6L, ACADS, ETFA, TBC1D17, ESD, UBB, CLPB, PGBD5, DNAJC11, BAD, SLC25A11, SLC39A5, TIMM44, AQP7P3, RPUSD4,
AKR1C3, MPND, PARD6A, TTC39C, ATPAF2, KLHL36, GAPDH, NHP2, SSNA1, FGFR4, UPB1, BLOC1S1, GALK1, GLRX5, ZNHIT1, DAP, ASCL1, MGST2, MRPS11, CHRNE, MRPL46, COX8A, GPS1, CYP4A22, SGK2,
NDUFB3, HADH, GSTA2, MEN1, ADIPOR1, SLC28A1, AMT, ABHD14B, NDUFV3, UGT2B11, DDC, CKS1B, SH3BGRL2, MTHFD1, PPP5C, ESPN, CYP2C19, NUDT8, SLC22A1, PEX16, BLVRB, EIF5A, AKR1C2, GSTA5, SAR1B,
ABCC6, UCK1, SIVA1, ERF, PGM1, HSD17B10, OSGEP, TPST2, PFKFB1, CUX1, FAHD2A, TMEM52, FAAH, GALK2, ALDH1L1, ESRP2, ACSF2, RWDD2B, ESPNL, KLC4, TRAPPC3, ALG5, EPHX1, POLR2E, GLYAT,
SLC22A25, CTH, STARD10, TMED1, AGPAT2, ASPDH, CHAD, PDXDC1, DECR1, DUS1L, PDIA6, SULT1A1, SIGIRR, SLC43A1, SNX3, APOH, XKR8, MSRB2, FABP1, MLX, PSMB7, GNMT, LDHD, GAMT, SHF,
MOV10, DBI, NADK, PITPNC1, METRN, NR1I3, TPRA1, CYP2C9, STX1B, SLC7A9, CDO1, COX7A2P2, SLC22A10, TST, POLD2, IMP3, YIF1A, NDUFS6, NTHL1, MGST3, TSKU, ADK, HSD17B8, VARS2, LSS,
SEMA4G, MFN2, HSPE1, UROC1, THAP11, ZG16, TRAPPC6A, PSMD8, PRELID1, FAHD2B, SLC25A20, CA5A, CHCHD4, C8G, FIS1, KLKB1, HSD17B4, HAX1, DHCR24, OAF, TIGD5, SNRNP25, GJB1, NDUFA2, TADA3,
BCS1L, CAPN5, GCHFR, AFMID, SLC3A1, RAB4A, APOC4, DCXR, APOC3, IFI27, CLN3, HACL1, PRDX5, UQCRHL, SSR4, CMC1, ANKRD39, SUPV3L1, NCLN, ACOX2, UQCRH, CARHSP1, GSTZ1, EIF4EBP1, ACOX3,
COQ5, SLC16A12, ANAPC5, ABCB8, UGT2B7, PLA1A, GALT, EIF2B3, GPR146, FAM151A, CAT, TMEM14A, PSMF1, HES6, DHRS3, ACAA1, PCK2, MPG, CYP51A1, HINT2, DPH1, AP1S1, SLC25A39, NDUFB6, TMEM186,
NIT1, DACT2, TMEM82, PARP16, GRHPR, NDUFA8, OAT, MRPL22, LMAN2, ABHD8, TMEM14EP, RNF187, COQ6, PRDX4, RNF185, HGD, PIGV, RNF121, PRDX2, HMBS, ACSM2B, BNIP3, GPX1, TFR2, CAPN3,
ANG, POLR2J3, TIMM10, APOA5, SLC37A4, TMEM14B, TXNDC11, ASPA, SARDH, AQP7, COASY, MRPS24, ALDOC, HADHA, MPDU1, FCGRT, PGD, VPS28, RARRES2, MLYCD, MVD, MRPS7, TRUB2, NDUFS7, AKR1A1,
ZMYND19, CDA, SLC2A8, TTC38, F11, MRPS35, ITIH1, SUCLG2, NDUFS2, DHCR7, PROC, IHH, GCGR, FURIN, NDUFB10, SIRPA, PON1, SNX17, ROGDI, MDH2, GSDMD, MAPK8IP1, NDUFC2, PPP1R7, NUBP2,
RPUSD1, DHRS4L2, CYB5D2, NAA11, NDUFS8, PRODH2, ATPAF1, SUMO3, UBTD1, OASL, HOMER2, NDUFAF1, PEBP1, SIL1, UBAC1, PSMB6, RPS5, TMEM208, ATAD3A, TFB1M, SIRT3, ACY1, KMO, SFXN1, NAGS,
SLC39A8, NOP10, GSTA1, PEX11G, APRT, ORAI1, VTI1B, EIF2B5, CXXC5, FDPS, MPST, NDUFV2, SIRT5, WIPI2, PRDX3, MRPS27, NDUFA6, FBXO8, MSRA, EBPL, SLC25A15, PEX14, CPT2, HPX, MOCS1,
ACMSD, COX7B, MTHFS, UGT2B17, ERP44, PIAS4, STRADB, CYP4A11, ZGPAT, TOLLIP, TBC1D2, HSD3B7, ADI1, TMEM59, TMEM141, POLR2J, PFKL, NDUFV1, CCDC51, SLC20A2, FKBP8, ARMC6, HAGH, BOLA1, HSDL2,
MRPL2, RPS19BP1, FOXRED1, LHPP, SLC25A38, KEAP1, P4HB, PMPCA, GSTK1, SEC11C, GADD45GIP1, ARAF, KLHDC2, SERPINC1, GSTA3, AKR1C4, STOML1, NDUFB8, YIPF3, KCTD21, ALDH8A1, AQP7B, RPUSD2, RAB40A, CIDEB,
CCL23, CES3, GLDC, PANK1, MRPL39, ACSF3, PEX19, VIL1, TAF6L, RDH16, COX5B, NR1H2, HYAL1, MRPL23, OCEL1, UQCRFS1, HSD17B6, CYP2E1, SDHB, MAD1L1, RDH5, GLYCTK, AGMAT, PSMD3, TBCA,
DHRS4

Gene set: Notch low vs. high decreased genes
